Organism: Xenopus tropicalis
Source: Alliance of Genome Resources disease annotations
Evidence codes: IEA electronic annotation

Associated genes (1):
- nrg1 (neuregulin 1): implicated via orthology, IEA based on NRG1 (Hsa)

Disease: schizophrenia 6
A schizophrenia that has material basis in an autosomal dominant mutation of the SCZD6 gene on chromosome 8p21.
Identifier: DOID:0070082
Synonyms: NRG1-RELATED CONDITION; SCHIZOPHRENIA SUSCEPTIBILITY LOCUS, CHROMOSOME 8p-RELATED; SCZD6
Parent terms: is a autosomal dominant disease; is a schizophrenia
